# T-cell prolymphocytic leukemia

Organism: Rattus norvegicus
Source: Rat Genome Database disease ontology annotations
Evidence codes: ISO sequence orthology

A prolymphocytic leukemia that is characterized by the proliferation of small to medium sized prolymphocytes with a mature T-cell phenotype, involving the blood, bone marrow, lymph nodes, liver, spleen, and skin.

Genes annotated directly (4):
- Jak3 (Janus kinase 3): ISO PMID:24446122
- Atm (ATM serine/threonine kinase): ISO from ClinVar PMID:23807571
- Stat5b (signal transducer and activator of transcription 5B): ISO from ClinVar PMID:23596048; ISO from CTD PMID:29200404
- Tnfsf8 (TNF superfamily member 8): ISO from CTD PMID:9058727

Identifier: DOID:0081042
Synonyms: chronic T-lymphocytic leukemia; Prolymphocytic leukemia, T-cell type; T-cell chronic leukemia; T-cell chronic lymphocytic leukemia; T-Cell Prolymphocytic Leukemias; T-Cell Prolymphocytic Leukemia, Somatic
Parent terms: is a prolymphocytic leukemia; is a T-cell acute lymphoblastic leukemia
